Organism: Mus musculus
Source: Mouse Genome Informatics, Mammalian Phenotype annotations of single-gene genotypes

Genes whose perturbation gives this phenotype (6):
- Cux1 (cut-like homeobox 1): Cux1<tm1Mbu>/Cux1<tm1Mbu> PMID:11544187
- Eda (ectodysplasin-A): Eda<Ta-6J>/Y PMID:14506134; Eda<Ta>/Y PMID:13103353; Eda<Ta>/Eda<Ta> PMID:13103353; 5 more
- Edar (ectodysplasin-A receptor): Edar<dl>/Edar<dl> PMID:17148670; Edar<dl>/Edar<dl> PMID:892445
- Edaradd (EDAR associated via death domain): Edaradd<cr>/Edaradd<cr> PMID:24539712
- gs (glabrous): gs/gs
- lgh (long hair): lgh/lgh

Phenotype: absent zigzag hairs
absence of the truncal hairs that have two or more sharp bends with diameter constrictions at the bends, and contain one air cell in the medulla
Identifier: MP:0006366
Parent terms: is a abnormal zigzag hair morphology
